Organism: Homo sapiens
Source: Harmonizome dataset JASPAR Predicted Transcription Factor Targets
Set type: transcription factor
Association: target gene-transcription factor associations predicted using known transcription factor binding site motifs
Measurement: association by computational motif search

Genes (79):
ACTL6A, ATP6V1G2-DDX39B, BANK1, BRD2, C1QL2, C2, CALML3, CETN2, CSF2, CYP21A2, DDX39B, DNAH3, DTNA, DUOXA1, EHMT2, EIF4H, ENTPD1, FBXO2, FCGR1BP, FLOT1, GABRQ, GAREM2, GNL1, GNRH2, GPHRB,
GRID2IP, GTPBP6, H4C16, HCG26, HCP5, HCRTR2, HLA-DQB1, HLA-E, HMG20B, IL21R, LINC00685, LOC401242, LSM2, MANEAL, MICAL1, MILR1, MIR1306, MIR200C, MIR2861, MIR3648-1, MIR3687-1, MRPL41, NBPF14, NEU1, NKD1,
NLGN4Y, NRXN2, PALM2AKAP2, PAQR5, PBX4, PFKFB2, PPP3CB, PRR5L, PRRC2A, REXO1L1P, REXO1L2P, RFLNB, RNF39, RPTOR, SLC25A26, SNORD121B, SPACA5B, SPATA31F2P, SPC24, SULT1B1, TCF19, TNF, TNXB, TRIM26, TRIM40,
TRIM47, VARS1, WASHC2A, ZFP57

Gene list: NR4A2
nuclear receptor subfamily 4, group A, member 2. This gene encodes a member of the steroid-thyroid hormone-retinoid receptor superfamily. The encoded protein may act as a transcription factor. Mutations in this gene have been associated with disorders related to dopaminergic dysfunction, including Parkinson disease, schizophernia, and manic depression. Misregulation of this gene may be associated with rheumatoid arthritis. Alternatively spliced transcript variants have been described, but their biological validity has not been determined. [provided by RefSeq, Jul 2008] (NCBI Entrez Gene Database, 4929)
Link: http://www.ncbi.nlm.nih.gov/gene/4929
